# clc

Organism: Homo sapiens
Source: Harmonizome dataset GeneRIF Biological Term Annotations
Set type: biological term
Association: gene-biological term associations from literature-supported statements describing functions of genes
Measurement: association by literature curation

Genes (10):
- IFNAR1 (interferon alpha and beta receptor subunit 1)
- CNTFR (ciliary neurotrophic factor receptor)
- ERG (ETS transcription factor ERG)
- CLCN4 (Cl-/H+ antiporter 4)
- MTHFR (methylenetetrahydrofolate reductase)
- CLCN2 (chloride voltage-gated channel 2)
- CLCN1 (chloride voltage-gated channel 1)
- SLC4A1 (solute carrier family 4 member 1 (Diego blood group))
- CLC (Charcot-Leyden crystal galectin)
- CLCF1 (cardiotrophin like cytokine factor 1)
